Organism: Homo sapiens
Source: Harmonizome dataset Reactome Pathways 2024
Set type: pathway
Association: protein-pathway associations from curated pathways
Measurement: association by literature curation

Genes (25):
GNA11 GNA14 GNA15 GNAQ GNB1 GNB2 GNB3 GNB4 GNB5 GNG10 GNG11 GNG12 GNG13 GNG2 GNG3 GNG4 GNG5 GNG7 GNG8 GNGT1 GNGT2 MAPK14 P2RY1 PLA2G4A SRC

Gene set: ADP signalling through P2Y purinoceptor 1
Link: https://reactome.org/PathwayBrowser/#/R-HSA-418592
